Organism: Candidozyma auris
Source: Gene Ontology annotations
Aspect: molecular function
Evidence codes: IEA electronic annotation

Genes annotated directly: enables, IEA (5):
B9J08_001642, B9J08_005446, B9J08_004854, B9J08_002272, B9J08_000251

GO term: metalloaminopeptidase activity
Catalysis of the hydrolysis of a single N-terminal amino acid residue from a polypeptide chain by a mechanism in which water acts as a nucleophile, one or two metal ions hold the water molecule in place, and charged amino acid side chains are ligands for the metal ions.
Identifier: GO:0070006
Parent terms: is a aminopeptidase activity; is a metalloexopeptidase activity
